GO term: podocyte differentiation
Species: Mus musculus
Database: Gene Ontology annotations
Description: The process in which a relatively unspecialized cell acquires specialized features of a glomerular visceral epithelial cell. A glomerular visceral epithelial cell is a specialized epithelial cell that contains 'feet' that interdigitate with the 'feet' of other glomerular epithelial cells.
Identifier: GO:0072112
Synonyms: glomerular visceral epithelial cell differentiation
Parent terms: is a renal filtration cell differentiation; is a glomerular epithelial cell differentiation
Child terms with annotated genes: podocyte development (12); metanephric podocyte differentiation (2)
Aspect: biological process
Evidence codes: IBA biological aspect of ancestor; IDA direct assay; IEA electronic annotation; IGI genetic interaction; IMP mutant phenotype; ISO sequence orthology; ISS sequence or structural similarity

Genes annotated directly (13):
- Basp1 (brain abundant, membrane attached signal protein 1): involved in, IDA PMID:19050011
- Cd24a (CD24a antigen): involved in, ISS; IEA; ISO
- Cd2ap (CD2-associated protein): acts upstream of or within, IMP PMID:25968128
- Edn1 (endothelin 1): involved in, IDA PMID:31402170
- Ednra (endothelin receptor type A): involved in, IDA PMID:31402170
- Ext1 (exostosin glycosyltransferase 1): acts upstream of or within positive effect, IMP (part of glomerulus development) PMID:18480751
- Foxc2 (forkhead box C2): acts upstream of or within, IMP (occurs in glomerular tuft; results in acquisition of features of podocyte) PMID:16498405
- Hs3st3a1 (heparan sulfate (glucosamine) 3-O-sulfotransferase 3A1): acts upstream of or within, IGI with Hs3st3b1 PMID:38944161
- Hs3st3b1 (heparan sulfate (glucosamine) 3-O-sulfotransferase 3B1): acts upstream of or within, IGI with Hs3st3a1 PMID:38944161
- Klf15 (Kruppel-like transcription factor 15): involved in, IMP PMID:22493483
- Prom1 (prominin 1): involved in, ISO
- Ptpro (protein tyrosine phosphatase receptor type O): involved in, IMP PMID:11086029; IBA
- Wt1 (WT1 transcription factor): involved in, IDA PMID:19050011

Further genes annotated to more specific terms (11):
- Lamb2 (laminin, beta 2)
- Podxl (podocalyxin-like)
- Nphs1 (nephrosis 1, nephrin)
- Jag1 (jagged 1)
- Nphs2 (nephrosis 2, podocin)
- Myo1e (myosin IE)
- Iqgap1 (IQ motif containing GTPase activating protein 1)
- Magi2 (membrane associated guanylate kinase, WW and PDZ domain containing 2)
- Notch2 (notch 2)
- Ampd2 (adenosine monophosphate deaminase 2)
- Asxl1 (ASXL transcriptional regulator 1)
